extraction of mislocalized protein from ER membrane
Danio rerio, Gene Ontology annotations

The removal of a mislocalized protein from the endoplasmic reticulum (ER) membrane.

Identifier: GO:0140569
Parent terms: is a extraction of mislocalized protein from membrane
Aspect: biological process
Evidence codes: IBA biological aspect of ancestor

Genes annotated directly (1):
- atp13a1 (ATPase 13A1): involved in, IBA
